# ANF lig bd rcpt

Organism: Homo sapiens
Source: Enrichr library Pfam InterPro Domains
Set type: genes whose proteins contain a domain or belong to a family
Resource: ftp://ftp.ebi.ac.uk/pub/databases/interpro/

Genes (30):
- CASR (calcium sensing receptor)
- GABBR1 (gamma-aminobutyric acid type B receptor subunit 1)
- GABBR2 (gamma-aminobutyric acid type B receptor subunit 2)
- GPRC6A (G protein-coupled receptor class C group 6 member A)
- GRIA1 (glutamate ionotropic receptor AMPA type subunit 1)
- GRIA2 (glutamate ionotropic receptor AMPA type subunit 2)
- GRID1 (glutamate ionotropic receptor delta type subunit 1)
- GRIK1 (glutamate ionotropic receptor kainate type subunit 1)
- GRIK2 (glutamate ionotropic receptor kainate type subunit 2)
- GRIK4 (glutamate ionotropic receptor kainate type subunit 4)
- GRIK5 (glutamate ionotropic receptor kainate type subunit 5)
- GRIN1 (glutamate ionotropic receptor NMDA type subunit 1)
- GRIN2D (glutamate ionotropic receptor NMDA type subunit 2D)
- GRM1 (glutamate metabotropic receptor 1)
- GRM2 (glutamate metabotropic receptor 2)
- GRM3 (glutamate metabotropic receptor 3)
- GRM4 (glutamate metabotropic receptor 4)
- GRM5 (glutamate metabotropic receptor 5)
- GRM7 (glutamate metabotropic receptor 7)
- GRM8 (glutamate metabotropic receptor 8)
- GUCY2C (guanylate cyclase 2C)
- GUCY2D (guanylate cyclase 2D, retinal)
- GUCY2F (guanylate cyclase 2F, retinal)
- IPR001828
- NPR1 (natriuretic peptide receptor 1)
- NPR2 (natriuretic peptide receptor 2)
- NPR3 (natriuretic peptide receptor 3)
- TAS1R1 (taste 1 receptor member 1)
- TAS1R2 (taste 1 receptor member 2)
- TAS1R3 (taste 1 receptor member 3)
